Organism: Homo sapiens
Source: DisGeNET, all sources
Class: Disease or Syndrome

Score 0.3 or more (44):
- TNF (tumor necrosis factor)
- NOD2 (nucleotide binding oligomerization domain containing 2)
- CRP (C-reactive protein)
- FUT2 (fucosyltransferase 2 (H blood group))
- ATG16L1 (autophagy related 16 like 1)
- DNMT3A (DNA methyltransferase 3 alpha)
- FN1 (fibronectin 1)
- FPR2 (formyl peptide receptor 2)
- HLA-DRB1 (major histocompatibility complex, class II, DR beta 1)
- IFNG (interferon gamma)
- IGF1 (insulin like growth factor 1)
- IL2RA (interleukin 2 receptor subunit alpha)
- IL6 (interleukin 6)
- IL10 (interleukin 10)
- IL12B (interleukin 12B)
- LEP (leptin)
- SMAD3 (SMAD family member 3)
- MST1 (macrophage stimulating 1)
- MTHFR (methylenetetrahydrofolate reductase)
- NCF4 (neutrophil cytosolic factor 4)
- PPARA (peroxisome proliferator activated receptor alpha)
- PPARG (peroxisome proliferator activated receptor gamma)
- PTPN2 (protein tyrosine phosphatase non-receptor type 2)
- CCL2 (C-C motif chemokine ligand 2)
- SLC11A1 (solute carrier family 11 member 1)
- TCF7 (transcription factor 7)
- TLR4 (toll like receptor 4)
- TYK2 (tyrosine kinase 2)
- VTN (vitronectin)
- PHOX2B (paired like homeobox 2B)
- ADIPOQ (adiponectin, C1Q and collagen domain containing)
- NR1H4 (nuclear receptor subfamily 1 group H member 4)
- TLR9 (toll like receptor 9)
- BACH2 (BACH transcriptional regulator 2)
- ERAP2 (endoplasmic reticulum aminopeptidase 2)
- NLRP3 (NLR family pyrin domain containing 3)
- TAGAP (T cell activation RhoGTPase activating protein)
- IL23R (interleukin 23 receptor)
- GPBAR1 (G protein-coupled bile acid receptor 1)
- NKX2-3 (NK2 homeobox 3)
- DENND1B (DENN domain containing 1B)
- CCNY (cyclin Y)
- CIBAR2 (CBY1 interacting BAR domain containing 2)
- IRGM (immunity related GTPase M)

Score below 0.1, mostly text-mined (11):
PLA2G1B CASP8 FGF7 LYZ PLA2G2A TCF7L2 YWHAZ PLA2G6 DEFB103B PLB1 DEFB103A

Disease: Crohn's disease of the ileum
UMLS: C0267380
